7-Methoxycoumarin
Homo sapiens, DSigDB

Evidence: ChEMBL activity

Targets (1):
- HSD17B10 (hydroxysteroid 17-beta dehydrogenase 10): Potency 25118.9 nM
